Organism: Homo sapiens
Source: ChEA3 tissue library, urinary
Content: genes co-expressed with the factor in samples of this tissue

Co-expressed genes (300):
TIA1, ZNF248, ZNF300, ZNF33A, PCMTD2, HP1BP3, CASD1, TP53BP1, TTC17, ZNF606, ZNF594, PPP1R9A, ZNF776, SMAD4, DMTF1, ZNF334, CEP95, ZDHHC17, ZNF559, OGA, GOLGA6L9, ZNF558, NREP, ABI2, ZNF260,
KIAA0753, POLI, DPY19L3, TCF12, ZNF43, TENM4, CMTR2, ROBO2, ZMYM2, ZNF253, PCM1, ZNF418, ZNF780B, TFDP2, ZNF135, RBM5, ZNF10, WDR19, IL17RD, CCDC14, ATG14, ZBED5, SCUBE3, ZC3H11A, EPM2AIP1,
NKTR, RFX3, LUC7L, SLC35E2B, SENP6, WT1, ZNF354C, MBTD1, ANKRD10, ZKSCAN1, ZNF83, PIK3C3, MLH3, TTC14, SMAD9, POGZ, TNKS, NHLRC3, N4BP2, ZFYVE16, KMT5B, GOLGA8B, ZNF254, ZNF605, ZNF12,
SCAF11, ZNF251, GPC3, NAALAD2, AHSA2P, PNISR, PLAG1, FRAS1, CBX5, ZNF577, INTS3, ZNF532, ICE2, GTF2I, CCNL2, SRSF6, BMPR1A, ZNF160, ARID2, FZD3, UNC5C, TSC1, PCDH18, DNMT3A, EML4,
ZNF292, PCNX4, ZNF33B, REST, SENP7, COL9A1, ZNF266, RBFOX2, ATF7IP, ZSCAN26, FAM111A, ZFP14, WDR27, MEIS1, HOXB3, ZNF250, PTPN13, TUT4, ZNF704, CHD6, SECISBP2, ZNF671, DACH1, APPL2, FREM1,
ZFP28, ZNF542P, MEST, APPBP2, GOLGA8A, ZFP62, MARCHF6, PTAR1, DYNC1LI2, MGA, BPTF, ZNF708, NAIP, NAA16, ZSCAN9, RSRP1, PYGO1, NR2C1, GDF11, SESN3, CCT6A3P, PEG3, HERC2P9, CEP162, RBM6,
FNBP4, ZBTB5, KAT6B, PRP4K, AKAP9, SEMA3D, ZNF181, KLHL14, KBTBD2, RBM39, ZNF496, DACH2, ZNF610, ZNF195, ZNF197, SF3B1, RNF144A, OPCML, NAPB, OGT, ATRX, SULT1E1, NOTCH2, NHLRC2, PRTG,
SUPT20H, ZNF730, RCOR3, ZNF439, ZBTB1, ZBTB10, ARGLU1, ZNF140, TTLL3, RP11-366M4.14, SUPT7L, CCNT2, PLEKHG1, NPHP3, ITM2C, MEX3A, ZNF709, ETNK1, ZNF548, TMEM168, NOL4L, ZNF627, ALDH1A2, ZKSCAN8, DCAF5,
SREK1, NPIPA1, ZNF738, UPF3A, TRIB2, YPEL1, KLHL24, DOC2B, LAMA1, TRIM45, TRIM13, VN1R1, ATXN7L3B, PLEKHH1, NSUN5P1, CEP57, PNMA3, ALG10B, PIP4K2B, LUC7L3, ZNF662, ZNF417, WSB1, DPP10, MINDY2,
ZNF587, DGKK, ZNF814, ZNF397, WASH5P, AFDN, CDRT4, CEP290, VCAN, DCAF16, SPIN3, RCBTB2, SFPQ, ADAMTS15, ZNF770, NBAS, CREBZF, CLK4, GTF2IP4, ZNF423, ADAMTS16, CTDSPL2, UBN2, MYEF2, CDH11,
ZNF320, N4BP2L2, UTP14C, ZNF682, ADGRG2, NCAM1, HMCN1, ZNF207, NYNRIN, ZNF655, ZNF300P1, ZDHHC21, IFT80, ZNF268, TTC28, GPR173, TSPYL3, LRRIQ1, ZNF100, ITGA8, DENND5B, BIVM, ZNF528, LAMB1, PCDHB15,
CAPRIN2, ZNF660, KATNBL1, TMEM170A, ZIK1, ARHGAP28, RASSF9, RP11-437B10.1, ZNF141, CHD9, STOX2, THOC1, ZNF785, ZNF677, PIAS2, CLK1, C1QTNF3, ZNF91, EMID1, ZNF827, BTNL2, SUGP2, TOGARAM1, ZSCAN23, TBL1XR1

Transcription factor: ZNF84 (zinc finger protein 84)
